Organism: Schizosaccharomyces pombe
Source: PomBase single-locus phenotype annotations

Genes whose perturbation gives this phenotype (1):
- sib1 (ferrichrome synthetase Sib1): sib1delta (deletion, Chromatography) PMID:36302945; sib1delta (deletion, Substance quantification) PMID:16502473

Phenotype: ferrichrome absent from cell
A cell phenotype observed in the vegetative growth phase of the life cycle in which the amount of one or more ferrichromes measured in a cell is too low to detect.
Identifier: FYPO:0001723
Synonyms: ferrichrome absent from cell during vegetative growth
Parent terms: is a substance absent from cell during vegetative growth
